Organism: Caenorhabditis elegans
Source: WormBase anatomy annotations

Genes expressed here (3):
- egl-18 (Putative transcription factor egl-18): WBPaper00004833
- elt-6 (Transcription factor elt-6): WBPaper00004833
- hcp-3 (Histone H3-like centromeric protein hcp-3): enriched, WBPaper00061340 | uncertain, WBPaper00005281

Genes expressed here: WBPaper00040986 (5):
- fkh-4 (Forkhead box protein fkh-4)
- nhr-49 (NR LBD domain-containing protein;Nuclear hormone receptor family member nhr-49)
- F21D5.9 (C2H2-type domain-containing protein)
- R144.3 (C2H2-type domain-containing protein)
- myrf-2 (Myelin regulatory factor homolog 2, N-terminal)

Genes expressed here: enriched, WBPaper00061340 (299):
aakg-1 adt-1 algn-14 aph-2 arp-6 attf-2 atz-1 axl-1 B0284.3 B0285.3 bath-10 bath-38 bath-9 bub-3 C01A2.1 C05C8.5 C05G5.5 C07D10.5 C07E3.8 C08B11.9 C08F1.10 C10B5.1 C16C4.18 C17E4.10 C24H12.1
C29F7.3 C32B5.18 C32B5.7 C33A11.2 C33D9.13 C33E10.1 C34H4.5 C43G2.3 C45G7.4 C47D12.4 C48D1.1 C50F4.4 C53A5.9 capg-2 cav-1 cdk-7 ced-8 ced-9 ceh-21 ceh-27 ceh-30 cest-17 clec-1 clec-266 col-118
comt-2 csc-1 csn-1 ctf-18 cutl-16 cutl-25 cutl-9 cya-1 cyb-1 cyb-3 cyk-1 cyk-4 cyn-8 D2096.7 daf-2 damt-1 dcp-66 ddl-2 dep-1 dex-1 eat-17 enee-1 F08G2.7 F09G2.2 F14F9.5
F14F9.8 F15A4.2 F16B12.5 F17E9.16 F19D8.2 F26F4.8 F28H1.1 F32E10.5 F36H5.13 F36H5.8 F40G9.15 F40G9.5 F40G9.6 F40H3.6 F44F1.6 F45E10.2 F53H1.4 F54D5.5 F54F7.6 F55G7.1 F56F4.3 F56H9.2 F58H1.5 F59B1.8 F59E12.1
fah-1 fbxa-201 fbxb-101 fbxb-108 fbxb-54 fbxb-62 fbxb-63 fbxb-66 fbxb-90 fbxb-91 fbxb-93 fbxc-25 fbxc-31 fbxc-40 fkb-7 flh-3 flp-13 fre-1 frg-1 gadr-5 gbb-2 gcna-1 glb-27 gos-28 gpa-8
gpa-9 gtap-2 gyg-2 H03G16.5 H05C05.1 H09G03.1 H12D21.10 ham-2 hcp-2 hcp-4 hil-2 hil-3 his-24 hlh-19 hmg-1.1 hmg-1.2 hmr-1 hrpa-1 htz-1 igcm-3 imb-1 ints-1 JC8.7 K02B12.6 K03H1.9
K05F6.14 K10C3.4 K10H10.10 K11D12.12 kal-1 kbp-2 knl-2 knl-3 ksr-1 let-504 lid-1 lin-25 lipl-7 lips-10 lnp-1 ltd-1 M01G5.1 M03B6.4 M163.8 mans-2 mars-1 mat-3 mboa-3 memo-1 mfsd-13.1
mif-1 mig-22 mltn-12 ndc-80 nep-24 nhr-25 nhr-287 nhr-67 nlp-59 nosr-1 npp-2 nrde-1 nth-1 ops-1 osr-1 osta-2 pdi-2 pha-4 phf-10 pif-1 pis-1 plp-2 prdx-2 psf-3 R04E5.9
R102.10 R144.13 rsa-2 sap-49 scc-3 sdz-7 sem-2 set-23 sex-1 sfxn-2 sgo-1 shc-2 skpo-1 skr-21 slx-1 smgl-2 snap-29 snr-3 snu-23 snu-66 spch-3 spi-1 spin-4 sqv-5 srd-32
srlf-13 srsx-40 str-209 sul-1 T01E8.1 T03F1.6 T04G9.4 T05H4.11 T09B4.5 T10G3.8 T11B7.2 T14G10.8 T22C1.5 T24C4.2 T24H7.8 T25B9.3 T26A8.4 T27A1.2 T28B8.1 T28C6.11 tcl-2 tftc-5 thoc-1 tiar-2 toe-2
tost-1 tth-1 txbp-3 uev-3 ugt-65 vab-8 W01D2.3 W02F12.4 W03G11.4 W04A8.1 W04A8.4 W06D11.1 W10D9.1 xpd-1 xpg-1 Y105C5A.24 Y106G6H.14 Y108G3AL.2 Y22D7AL.6 Y37A1A.4 Y37E3.30 Y39E4B.10 Y43B11AL.1 Y43F4A.1 Y45G5AM.7
Y46G5A.7 Y46G5A.8 Y49F6C.2 Y50D7A.1 Y50E8A.5 Y53F4B.43 Y53F4B.9 Y65A5A.1 Y69A2AR.28 Y71F9AL.7 Y73F8A.13 Y75B8A.18 Y92H12BL.1 Y9D1A.2 ymel-1 ZC250.2 zen-4 ZK512.1 ZK643.2 ZK816.1 ZK909.6 ztf-18 ztf-22 ztf-29

Structure: ABalpapaap
embryonic cell
Identifier: WBbt:0006023
Parent terms: is a embryonic cell
